Organism: Sus scrofa
Source: Gene Ontology annotations
Aspect: molecular function
Evidence codes: IEA electronic annotation

Genes annotated directly (1):
- GDPD2 (glycerophosphodiester phosphodiesterase domain containing 2): enables, IEA

GO term: glycerophosphoinositol inositolphosphodiesterase activity
Catalysis of the reaction: H2O + 1-(sn-glycero-3-phospho)-1D-myoinositol = 1D-myo-inositol 1-phosphate + glycerol.
Identifier: GO:0047394
Synonyms: 1,2-cyclic-inositol-phosphate phosphodiesterase activity
Parent terms: is a phosphoric diester hydrolase activity
